Compound: VINCRISTINE SULFATE
Species: Homo sapiens
Database: Probes & Drugs

Targets (12):
- GMNN (geminin DNA replication inhibitor): biochemical pActivity 7.35
- KMT2A (lysine methyltransferase 2A): biochemical pActivity 5.0
- LMNA (lamin A/C): biochemical pActivity 7.25
- BLM (BLM RecQ like helicase): biochemical pActivity 5.85
- PMP22 (peripheral myelin protein 22): biochemical pActivity 4.02
- MTOR (mechanistic target of rapamycin kinase): cellular pActivity 6.03
- MAPT (microtubule associated protein tau): biochemical pActivity 6.4
- NPSR1 (neuropeptide S receptor 1): biochemical pActivity 6.3
- ALDH1A1 (aldehyde dehydrogenase 1 family member A1): biochemical pActivity 5.25
- NFO: biochemical pActivity 5.95
- MEN1 (menin 1): biochemical pActivity 5.0
- PTPN11 (protein tyrosine phosphatase non-receptor type 11): biochemical pActivity 4.45
